Organism: Homo sapiens
Source: Harmonizome dataset GeneRIF Biological Term Annotations
Set type: biological term
Association: gene-biological term associations from literature-supported statements describing functions of genes
Measurement: association by literature curation

Genes (15):
- ATM (ATM serine/threonine kinase)
- ATR (ATR checkpoint kinase)
- CDH1 (cadherin 1)
- CDK2 (cyclin dependent kinase 2)
- CHEK1 (checkpoint kinase 1)
- CHEK2 (checkpoint kinase 2)
- CXCL8 (C-X-C motif chemokine ligand 8)
- EGFR (epidermal growth factor receptor)
- HRAS (HRas proto-oncogene, GTPase)
- IFNA1 (interferon alpha 1)
- KCNB1 (potassium voltage-gated channel subfamily B member 1)
- MIR122 (microRNA 122)
- MYC (MYC proto-oncogene, bHLH transcription factor)
- UBQLN1 (ubiquilin 1)
- VAPB (VAMP associated protein B and C)

Gene list: replicon
